# neuron spine

Organism: Mus musculus
Source: miEAA, miRPathDB GO Cellular component mature

microRNAs (1):
mmu-miR-3964
